Transcription factor: GTF2I (general transcription factor IIi)
Species: Homo sapiens
Database: TFLink, small- and large-scale evidence

Targets (3):
HSPA5, DNAAF4, SIRT1
